Lysophosphatidic acid receptor 6 (LPAR6)
Therapeutic Target Database, literature-reported target

Gene: LPAR6
Synonyms: RB intron encoded G-protein coupled receptor; Purinergic receptor 5; P2Y5; P2Y purinoceptor 5; P2RY5; Oleoyl-L-alpha-lysophosphatidic acid receptor; LPA-6; LPA receptor 6
Function: Binds to oleoyl-L-alpha-lysophosphatidic acid (LPA). Intracellular cAMP is involved in the receptor activation. Important for the maintenance of hair growth and texture.

Drugs by highest clinical status
Investigative: LPA (agonist)
